Organism: Mus musculus
Source: Mouse Genome Informatics, Mammalian Phenotype annotations of single-gene genotypes

Genes whose perturbation gives this phenotype (3):
- Ptch1 (patched 1): Ptch1<dl>/Ptch1<dl> PMID:23897749
- Bmp6 (bone morphogenetic protein 6): Bmp6<tm1Rob>/Bmp6<tm1Rob> PMID:9664685
- Fgfr2 (fibroblast growth factor receptor 2): Fgfr2<m1Sgg>/Fgfr2<m1Sgg> PMID:20503384

Further genes annotated to more specific terms (2):
Gli3, Mks1

Phenotype: abnormal sternum manubrium morphology
any structural anomaly of the broad, handle-like part of the sternum which articulates with the clavicles and the first two pairs of ribs
Identifier: MP:0008785
Synonyms: abnormal manubrium of sternum morphology; abnormal sternal manubrium morphology
Parent terms: is a abnormal sternum morphology
Child terms with annotated genes: split sternal manubrium (3)
